Organism: Homo sapiens
Source: Enrichr library COVID-19 Related Gene Sets 2021
Set type: gene sets from coronavirus studies: infection signatures, host interactors and screen hits
Resource: https://maayanlab.cloud/covid19/

Genes (475):
ABHD6, ABTB3, ACSL3, ACSS2, ADAM10, ADAMTS1, ADAR, ADM2, ADORA2B, AEN, AKAP12, ALDH1A2, ALOX15B, ALOXE3, AMD1, ANGPTL4, ANKFY1, ANXA8, APOBEC3A, APOBEC3B, APOL2, APOL6, AQP5, ARHGAP27, ARMCX1,
ARRDC3, ASPHD2, ASS1, ATAD1, ATF3, ATL3, ATP13A1, ATP13A2, AZI2, AZU1, B4GALT1, BAK1, BCL2L14, BCL3, BLOC1S3, BMPR2, BUB1, C1GALT1, C1R, C1S, C3, CABP5, CADM1, CANT1, CAPN2,
CCDC71L, CCL8, CCR5, CD300E, CDC42EP1, CDC42EP2, CDK17, CDKN1A, CEACAM5, CEACAM6, CHST10, CHST15, CKAP4, CLEC2B, CLSTN1, CMKLR1, CMPK2, CNP, COL1A2, CRISPLD2, CRK, CRLF1, CSRNP1, CWF19L1, CXCL10,
CXCL11, CXCL12, CXCL14, CYBRD1, CYP2J2, DCAF12, DDX3X, DDX60, DESI1, DHX58, DIS3, DNAJC11, DNPEP, DR1, DRAM1, DTL, DTX3L, DUSP3, DUSP6, DYSF, EGR1, EHD4, EIF2AK2, ELK3, ELOVL7,
EMP1, ENDOD1, ENHO, EPHA1, EPSTI1, EREG, ESYT2, ETV6, ETV7, EXT1, F2RL1, FAM53C, FBXL7, FBXO34, FCN1, FEM1B, FGD6, FLNB, FOS, FOSL1, FOXE1, FOXK1, FPR3, FRMD8, FSCN1,
FST, FUT4, GABRP, GAN, GANC, GBP1, GCH1, GCLC, GEMIN4, GGT5, GIMAP1-GIMAP5, GIMAP4, GJB2, GNA12, GNB4, GPC1, GPRC5A, GRAMD4, GSN, HELZ2, HERC5, HERC6, HES4, HIRA, HMGA1,
HMGCR, HMGCS1, HPSE, HSD3B7, HSH2D, HSPA9, IDI1, IFI16, IFI27, IFI35, IFI44, IFI44L, IFI6, IFIH1, IFIT1, IFIT1B, IFIT2, IFIT3, IFIT5, IFITM1, IFITM2, IFRD1, IGFBP3, IGFBP7, IL22RA1,
IL33R, IL6, IL6ST, INSIG1, IRAK1, IRF7, IRF9, ISG15, ISG20, ITLN1, JUNB, JUP, KANK2, KANSL3, KAT2A, KCNG1, KCTD5, KDR, KEAP1, KHDRBS3, KLF3, KLHDC7B, KRT14, KRT16, KRT17,
KRT23, KRT5, KRT6A, KRT6B, KRT6C, KRT7, LAD1, LDLR, LGALS3BP, LIG3, LIG4, LILRA1, LIPG, LMTK1, LRP11, LRP8, LRRN4, LTBR, LY6D, LY6E, MAFF, MAOA, MAP2K4, MARCKSL1, MAST1,
MCFD2, MCU, MDM2, MED17, MFSD12, MGAT2, MLKL, MOV10, MPZL1, MS4A4A, MSRB1, MUC1, MX1, MX2, MXD1, MYADM, MYD88, MYEOV, MYO7B, NACAD, NAMPT, NAPA, NCOA7, NDRG1, NEDD1,
NFE2L3, NFIL3, NGFR, NHEJ1, NKX2-8, NOL6, NR4A1, NRP1, NUAK2, NUP205, OAF, OAS1, OAS2, OAS3, OASL, ODC1, OLFM1, OR52B6, OR52H1, OSGIN1, OSMR, P2RY2, PARP10, PARP12, PARP14,
PARP15, PARP9, PCDH20, PCGF5, PCOLCE2, PCTP, PDE12, PDPN, PELO, PGAM1, PHACTR2, PHF11, PI4K2B, PLA1A, PLA2G4C, PLCL1, PLIN3, PLK2, PMAIP1, PML, PNPT1, PPA1, PPFIBP2, PPM1J, PPP1R3D,
PPP2R2A, PRPF3, PSAT1, PTCD2, PTGES, PTGIR, PTPRG, R3HDM4, RAB15, RAB35, RAB3D, RAB3IL1, RASA4, RASD1, REC8, RGL1, RHOU, RIGI, RIN2, RIPK3, RNF19B, RPS15A, RSAD2, RTP4, SAMD4A,
SAMD9, SAMD9L, SAMHD1, SCIMP, SCIN, SCN1B, SDC3, SEC14L1, SEC23IP, SEC24D, SEC61A1, SELL, SEMA5A, SERPINB1, SERPING1, SFN, SGPL1, SHC1, SHISA2, SHISA5, SHMT2, SHROOM4, SIGLEC1, SIGLEC14, SIGLEC5,
SLC11A2, SLC16A1, SLC16A12, SLC16A2, SLC1A3, SLC20A1, SLC23A2, SLC25A23, SLC25A28, SLC25A44, SLC27A3, SLC2A1, SLC35G1, SLC36A1, SLC37A2, SLC38A2, SLC38A5, SLC38A7, SLC39A8, SLC43A2, SLC7A1, SLC7A5, SLFN13, SLFN5, SMOX,
SMU1, SMUG1, SOCS3, SPATS2L, SPHK1, SPTLC2, SRC, SREBF1, SRGAP2, SS18, ST3GAL4, STARD4, STAT1, STAT2, SYN1, TAB3, TAPBP, TBC1D24, TCF12, TDRD7, TDRD9, TFPI2, TGM1, THBD, THBS1,
TICAM1, TIMP1, TINAGL1, TLE4, TLR3, TM4SF1, TMED3, TMEM106A, TMEM123, TMEM135, TMEM140, TMEM184B, TMEM255A, TMEM47, TMEM62, TMT1A, TMT1B, TNFAIP1, TNFRSF11A, TNFRSF21, TNFSF10, TNS1, TOP3B, TOR1AIP2, TOR1B,
TRAF3, TRAFD1, TRIB1, TRIB3, TRIM14, TRIM21, TRIM22, TRIM25, TRIM26, TRIM5, TRIM6, TRMT61A, TRPM6, TTYH3, TUBA1C, TUFT1, TXNDC5, TYMP, UBAP1, UBE2D1, UBE2L6, UBE2Q2, UBIAD1, UBQLN2, UBQLNL,
UHRF1, ULBP2, UNC93B1, UPK1B, UPK3B, USP18, USP38, UST, VCPIP1, VEGFA, VPS37B, VSIG10L, WNT5A, XAF1, ZBP1, ZBTB39, ZC3HAV1, ZDHHC9, ZFP36, ZFP36L1, ZNF354C, ZNF417, ZNF426, ZNFX1, ZSCAN20

Set: Top 500 up genes for SARS-CoV-2 infection in Rhesus macaques at Group 1 dose in Bronchoalveolar Lavage at 2 DPI from GSE156701
Study: GSE156701
